# Newcastle disease

Organism: Homo sapiens
Source: Enrichr library Jensen DISEASES
Set type: genes associated with a disease
Resource: http://diseases.jensenlab.org/

Genes (11):
LRCH4, DESI2, MRRF, CD79A, RALGAPA1, LY6G5B, MSRB3, COMMD9, LRRN1, DCTN6, RPS15A
